Organism: Homo sapiens
Source: KEA3, Cheng.KSIN library
Content: kinase-substrate interactions compiled by Cheng and colleagues

Substrates (9):
- CSRP3 (cysteine and glycine rich protein 3)
- FOXO1 (forkhead box O1)
- HLCS (holocarboxylase synthetase)
- LEF1 (lymphoid enhancer binding factor 1)
- NFATC4 (nuclear factor of activated T cells 4)
- PRKACA (protein kinase cAMP-activated catalytic subunit alpha)
- SETDB1 (SET domain bifurcated histone lysine methyltransferase 1)
- SMAD4 (SMAD family member 4)
- TCF7L2 (transcription factor 7 like 2)

Kinase: NLK (nemo like kinase)
